Organism: Mus musculus
Source: PathWhiz, Enrichment Map gene sets
Note: members projected from human orthologs

Genes (17):
Elk1, Epo, Epor, Fos, Grb2, Hras, Jak2, Jun, Map2k1, Mapk3, Mapk8, Plcg1, Ptpn6, Raf1, Shc1, Sos1, Stat5a

Pathway: EPO Signaling Pathway
Identifier: PW070692
